# tubulin-tyrosine ligase activity

Organism: Gallus gallus
Source: Gene Ontology annotations
Aspect: molecular function
Evidence codes: IBA biological aspect of ancestor; IEA electronic annotation

Catalysis of the reaction: ATP + detyrosinated alpha-tubulin + L-tyrosine = alpha-tubulin + ADP + phosphate.

Genes annotated directly (1):
- TTL (tubulin tyrosine ligase): enables, IEA; IBA

Identifier: GO:0004835
Synonyms: tubulinyl-tyrosine ligase activity
Parent terms: is a acid-amino acid ligase activity; is a catalytic activity, acting on a protein
